Organism: Mus musculus (genes given as human orthologs)
Source: Harmonizome dataset MPO Gene-Phenotype Associations
Set type: phenotype
Association: gene-phenotype associations from phenotyping studies of knockout mice
Measurement: association by various assays depending on phenotype

Genes (861):
TGFBR3 GLMN LDLR EPHB4 NGFR PROS1 CCNF VASH1 DNM2 DHCR7 GPC3 IL10 CDH5 NSDHL MANBA LEPR PAM FHOD3 HECTD1 AGTR1 CITED2 PGF PALB2 CTTN CAVIN1
PRKAG1 BCAR1 SNX13 NOTCH2 ITGAV MPV17 CACNB3 PAX3 H2AX QKI NAGLU GUCY1A1 ODAD2 JUN PTK2B MYO18B NPC2 UBR5 TRIP11 P4HA1 KLF6 TDG GLI3 NGF ABCC6
MED1 LMO2 TNFRSF11B FBN1 MKS1 ABCA3 SFTPC SDHD TIPARP MYL7 ATE1 RAP1A PTEN MERTK FURIN CXCR3 HSPG2 KDM8 CDH13 SEMA3C CTSS ARHGDIA ISL1 TMEM67 MPZL3
ACE FGF8 HIRA ETV6 GCM1 TCF21 CYBB RICTOR FBLN5 VAV2 EGLN3 CRIM1 MGP WNT7B GATA1 RSPO3 SUFU NOTO NODAL PLOD3 FOXP3 ADGRA2 COL4A3 FUZ PLOD1
ROCK2 RRM2B EFEMP1 DNAH5 SEC24B CD151 DISP1 MUS81 HSD17B12 IFNGR1 CHRD SAV1 UCHL3 LAMA1 CDH1 EFEMP2 ELAVL1 IL1RN DLK1 NTN4 ADAM17 PTPN12 IDUA EGFL7 PTGIS
CCR2 GOLM1 TBXT EPHA3 FZD5 TNNI3 LDB3 GRIP1 NOS1 HEXIM1 BMPER PPARG PAK4 PTGIR ARAP3 SLC34A2 CREB1 GLA DLX1 SS18 AGT FENDRR MEIS1 HHEX CUL7
CCDC88A APLN RDH10 TTN ICAM1 TK1 FOXO1 TUSC2 IFT88 ARID1A FOXC2 RGS5 RHOB ASCL2 PROKR1 SGPL1 ZFPM1 PLAT RUNX1 EPHA2 AKT1 CRKL REN ADAMTS12 PEPD
SPP1 TBX1 TBX20 TULP1 NPHP4 VHL NOTCH1 CACNA1H PLAU SLC20A1 PIKFYVE CD44 NOX1 OSR1 TMEM100 TOMM5 ANKRD11 CAV1 MAN2B1 BACH1 MESP1 LPAR4 PHOX2B GLMP DYNC2H1
PER2 ALDH1A2 EPO SHOX2 CBS GDF2 P2RX4 RAMP2 ZFAND5 LOX F11R FLVCR1 ANKRD17 ADAM15 RORA RXRA FBLN1 FBXW7 CFH GDNF SOCS3 TIMP3 RAPGEF2 RRAS2 MMP7
CD320 CAPN2 FBXW8 MYOCD CRX TGFA PATZ1 TMEM38B IL11RA RPL38 MDK CRB2 PTGER4 CCM2 HMOX2 CXADR MGAT1 TP53 IFT27 NPPA JAG1 OTULIN LPL VCL IL18
TMSB4X CXCR4 NCF1 PLXND1 LFNG TIMP1 SYK CHD7 KIF7 INVS CC2D1A SEMA3D COL4A5 MED23 RHO IL6 PAXIP1 SLC6A4 NUMB TBC1D32 CCN3 FLNA SHC1 CLIC4 ITGB1
VIP TH B4GALT1 PRRX1 VASH2 SGCD ABI1 CYP2E1 LTBP1 HGF PIK3CA LACTB2 RHOJ IL1A CAVIN2 RPL24 LEF1 VEGFB B9D1 NRP1 CITED1 ECE1 MMP2 CDSN FGFRL1
TNFSF4 ESR2 LCAT DOT1L MEF2C ACVRL1 CTBP2 KIT PON2 PTH KL POFUT2 SCARB2 VLDLR VANGL2 KLHL20 CDON SELP WASF2 LIF HIF3A PTK7 A4GNT CD40LG RYR1
GDF1 STARD13 NR2E1 POLDIP2 ABRA TMBIM1 GNA13 SLC4A3 GJB6 PARVA PON1 LPIN1 WNK1 CHM KRIT1 FGF18 SDC4 WNT2 EYA1 TBX6 OPTC IL12RB2 MYCN GPR4 RERE
FLT1 KDR FAS NPHS2 FOSL1 COL1A1 PNPLA2 CRIPTO ACE2 FZD4 NPAS3 ABCC9 EPOR SERPINC1 ANTXR2 LAMA5 ERVFRD-1 GFAP RAF1 TAB1 RBPJ CDH2 SOX7 ATP2A2 NPC1
FRAS1 CTSA LARGE1 ADAM19 SERPIND1 DCBLD2 OLR1 BMP4 RRAS TMEM231 KLF5 MAP3K3 DLX5 KAT6A PBX1 MYB ANGPTL4 PSAP DLL1 PITX1 GIPC1 SMAD9 FOXM1 CCN2 ETV2
ACTA2 ZDHHC13 RFX5 KLF3 IL15 CP PDE6B TGFB3 FOXH1 TBX2 SMAD2 CLEC1B ZIC3 GALNT3 ERN1 RIPPLY3 TGFBR1 ERRFI1 FAM20A ITGA3 LEMD3 MYH11 MAP2K4 TBX18 NRARP
CISD2 MFGE8 SGCB SPTA1 CTBS RASA3 DOCK1 EN1 MMP14 PDGFRA TCF7L1 MRTFB RGN DAW1 HOXA1 GATAD2A RB1 FGF10 FLNB TRA2B DES SCX PRDM6 TMOD1 LLGL2
MYH9 APOE REV3L BMPR2 NOS2 ZFPM2 HAND2 GATA5 INS FGF19 CAPNS1 ITGA5 TSC2 PKD2 PDCD10 C1GALT1 TRAF3IP2 AHR TUB ANXA1 ANKH PRKCD SLC4A7 VEGFA TEK
LEP SIRT1 HPS5 ARID3B CASP3 COL4A1 BMP5 ITGB4 PLAUR FGFR2 EFNB2 ANGPT1 BBS4 GJA1 NR2F2 SLC14A2 ENPP1 PDPK1 AIP DLX2 EMILIN1 FOXJ1 ANPEP MIB1 ZFP36L1
WDR83 S1PR2 HBEGF GTF2IRD1 TFAP2A FGF2 PROM1 NR1H4 PTK2 PFKM ITGB2 SOS1 LMX1B SEMA5A CD47 NDP ANKS6 TNFRSF21 HUS1 PLG ARNT PIP5K1C PTHLH DDIT4 SCARB1
NOS1AP ECSCR ROCK1 KLF15 ILK RARB CCR5 MAPK1 UBE4B LEFTY1 PKHD1 CLU HPSE SENP1 LEFTY2 MMP9 STK11 ZNF148 NCSTN DRC1 CCR1 DLL4 IL1B PPARA SLCO2A1
KIDINS220 NOS3 NID1 CDO1 NTRK3 COMMD1 SHH GATA4 DDX5 SSR3 CACNA1C CASP8 KLF2 PNPLA6 KAT2A SMAD5 CREBBP MOSPD3 THBS2 RTEL1 PRDM1 SOX4 BMAL1 FLT4 ADIPOQ
ATOH7 HSD17B7 CCN1 DLX3 BAZ1B POGLUT1 AGER HPRT1 CEP290 HOXA3 NF1 FOXS1 LDB1 ITGB3 ADORA2A LAMC1 PDPN NOL3 MGRN1 PTGS2 KAT7 CRHR2 RUNX2 PRPH2 SMO
FLI1 UNC5B LRP2 CSF1 KIFAP3 SMAD6 PITX2 COL5A1 ELN SNAP25 DNAAF3 AGTR2 ARHGEF4 PDGFRB GYS1 C1GALT1C1 PLD1 VAV3 LIMK2 PLCG1 ANXA2 NOSTRIN LLGL1 ITGB8 COL18A1
PLA2G15 PLEKHA1 HPS4 APH1A YAP1 COMT XBP1 EDNRA ESX1 MAPK14 S1PR1 TGFB1 PSEN1 BIRC6 GIT1 PLEKHG5 PHC1 ACADM ARSG SEMA3E IFT140 MAPK7 DNM1L FZR1 HOXA13
MYC ARHGEF15 CD46 PDGFB PCSK5 OVOL2 CHUK HTT CUBN ERG NPRL3 BCAM ENPP2 ERF ADM SERPINF1 HMOX1 PDC NPR1 MAP3K7 CPLANE1 UBP1 RNF7 MTF1 EPAS1
IDH2 SLC2A10 AP2B1 RAC2 SOX18 LMNA NKX2-5 ANGPTL6 STRAP HAND1 SPTBN1 GAB1 RGS2 ACTN4 EP300 DNAI1 TSPAN12 MAP2K1 MED24 NKX2-1 F2R TNIP1 HPS1 SPINT1 HEY2
DICER1 SMAD7 NCOA6 NOTCH3 RP1 TERC CSF2 HS6ST1 TGFB2 SLX4 ATP7A FES HSP90AB1 CALCRL ENG COL15A1 PLVAP VEZF1 HRAS HLA-DQB1 GBX2 PAX8 LPCAT1 SLIT3 RAD23B
MESP2 CHD2 PXN MET DPH3 ETS2 UBE2L3 PLPP3 SETD2 HOXA2 LRP5 FN1 SFRP2 ITGA7 ADAM10 AMOT PAX2 CCDC39 TLR4 ATMIN ROM1 EDN1 NEU1 MLST8 MAPK8IP3
RAPGEF1 VIM HAS2 HDAC7 RECK GATA2 WT1 JMJD6 ROBO4 BCL2 MB NFE2L2 LIPA GJB2 CFC1 LAMA4 SMARCA4 KRT1 FOXC1 MMP13 SMN1 GSR HIF1A TLL1 TIE1
MEGF8 HPGD PTPRB GNAT2 SERPINE1 ENTPD5 NDUFS4 SIX1 G6PD POFUT1 PKNOX1 DSTN PECAM1 IHH MT-CO1 RSPO2 ARHGEF26 FOXN1 PTPRJ ABCA5 HOXD3 NDST1 GPER1 ANGPT2 GHR
MPO ELP1 PPP3R1 MARK2 JARID2 DDAH1 CXCL12 TGFBR2 IFT74 ACKR3 NPM1 WWTR1 DNAAF4 GPR180 KLK3 PDLIM7 GJA5 F3 CCM2L MECOM MPI TFAP2B TAL1 ABCA12 SHARPIN
BRAF DDX17 ZMIZ1 GNMT CX3CR1 THBS1 NTF3 GBE1 F2 DLC1 TBX4 CCL13 SLC8A1 JAK1 ESAM ATF2 UACA UBR4 FOXF1 COL3A1 FXR1 TLR2 PTPN11 CSK DNAH11
PGR FOLH1 TBX3 MORF4L1 BDKRB2 CRK NKX2-3 PKD1 CBFB RASIP1 MYO1E

Gene list: abnormal blood vessel morphology
any structural anomaly of the network of tubes that carries blood through the body (Mammalian Phenotype Ontology, MP_0001614)
Link: http://www.informatics.jax.org/searches/Phat.cgi?id=MP:0001614
